# negative regulation of follicle-stimulating hormone secretion

Organism: Canis lupus familiaris
Source: Gene Ontology annotations
Aspect: biological process
Evidence codes: IEA electronic annotation

Any process that stops, prevents, or reduces the frequency, rate or extent of the regulated release of follicle-stimulating hormone.

Genes annotated directly (1):
- INHBB (inhibin subunit beta B): involved in, IEA

Identifier: GO:0046882
Synonyms: down regulation of follicle-stimulating hormone secretion; down-regulation of follicle-stimulating hormone secretion; downregulation of follicle-stimulating hormone secretion; negative regulation of follicle stimulating hormone secretion
Parent terms: is a negative regulation of gonadotropin secretion; is a regulation of follicle-stimulating hormone secretion
Regulates: negatively regulates follicle-stimulating hormone secretion
